Phenotype: Steatorrhea
Species: Homo sapiens
Database: Human Phenotype Ontology gene annotations
Description: Greater than normal amounts of fat in the feces. This is a result of malabsorption of lipids in the small intestine and results in frothy foul-smelling fecal matter that floats.
Identifier: HP:0002570
Synonyms: Fat in faeces; Fat in feces; Fatty stool; Greasy stools
Parent terms: is a Fat malabsorption

Genes with this phenotype in their diseases (65):
- PTF1A (pancreas associated transcription factor 1a): pancreatic agenesis 2 (OMIM:615935)
- PTRH2 (peptidyl-tRNA hydrolase 2): neurologic, endocrine, and pancreatic disease, multisystem, infantile-onset 1 (OMIM:616263)
- IL12RB1 (interleukin 12 receptor subunit beta 1): Primary biliary cholangitis (ORPHA:186, occasional)
- CLCA4 (chloride channel accessory 4): Cystic fibrosis (ORPHA:586, occasional)
- TJP2 (tight junction protein 2): hypercholanemia, familial 1 (OMIM:607748)
- GSTM3 (glutathione S-transferase mu 3): Cystic fibrosis (ORPHA:586, occasional)
- IRF5 (interferon regulatory factor 5): Primary biliary cholangitis (ORPHA:186, occasional)
- SLC7A7 (solute carrier family 7 member 7): Lysinuric protein intolerance (ORPHA:470, frequent)
- MTTP (microsomal triglyceride transfer protein): Abetalipoproteinemia (ORPHA:14, very frequent)
- HFE (homeostatic iron regulator): Cystic fibrosis (ORPHA:586, occasional)
- AKR1D1 (aldo-keto reductase family 1 member D1): Congenital bile acid synthesis defect type 2 (ORPHA:79303, frequent); congenital bile acid synthesis defect 2 (OMIM:235555)
- HLA-DQA1 (major histocompatibility complex, class II, DQ alpha 1): celiac disease (OMIM:212750)
- WDR83OS (WD repeat domain 83 opposite strand): neurodevelopmental disorder with variable familial hypercholanemia (OMIM:621016, 1/10)
- SPIB (Spi-B transcription factor): Primary biliary cholangitis (ORPHA:186, occasional)
- SPINK1 (serine peptidase inhibitor Kazal type 1): hereditary chronic pancreatitis (OMIM:167800)
- SLC26A9 (solute carrier family 26 member 9): Cystic fibrosis (ORPHA:586, occasional)
- PRSS2 (serine protease 2): hereditary chronic pancreatitis (OMIM:167800)
- DNAJC21 (DnaJ heat shock protein family (Hsp40) member C21): Shwachman-Diamond syndrome 1 (OMIM:260400); Shwachman-Diamond syndrome (ORPHA:811, frequent)
- RNU6ATAC (RNA, U6atac small nuclear): Mendez-Johnson immunoneurologic syndrome (OMIM:621585, 1/1)
- TGFB1 (transforming growth factor beta 1): Cystic fibrosis (ORPHA:586, occasional); cystic fibrosis (OMIM:219700, 3/21)
- SLC51B (SLC51 subunit beta): bile acid malabsorption, primary, 2 (OMIM:619481, 2/2)
- SHPK (sedoheptulokinase): Isolated sedoheptulokinase deficiency (ORPHA:440713, frequent)
- EDNRA (endothelin receptor type A): Cystic fibrosis (ORPHA:586, occasional)
- HMOX1 (heme oxygenase 1): Cystic fibrosis (ORPHA:586, occasional)
- CEACAM6 (CEA cell adhesion molecule 6): Cystic fibrosis (ORPHA:586, occasional)
- HLA-DQB1 (major histocompatibility complex, class II, DQ beta 1): celiac disease (OMIM:212750)
- CFTR (CF transmembrane conductance regulator): hereditary chronic pancreatitis (OMIM:167800); Cystic fibrosis (ORPHA:586, occasional); cystic fibrosis (OMIM:219700, 3/21)
- APOB (apolipoprotein B): familial hypobetalipoproteinemia 1 (OMIM:615558, 3/3)
- LIPA (lipase A, lysosomal acid type): Wolman disease (ORPHA:75233, very frequent); lysosomal acid lipase deficiency (OMIM:278000)
- DCTN4 (dynactin subunit 4): Cystic fibrosis (ORPHA:586, occasional)
- PMM2 (phosphomannomutase 2): PMM2-congenital disorder of glycosylation (OMIM:212065, 1/18)
- PRSS1 (serine protease 1): hereditary chronic pancreatitis (OMIM:167800)
- ANTXR2 (ANTXR cell adhesion molecule 2): Infantile systemic hyalinosis (ORPHA:2176, very frequent)
- HMGCS2 (3-hydroxy-3-methylglutaryl-CoA synthase 2): 3-hydroxy-3-methylglutaryl-CoA synthase deficiency (OMIM:605911, 1/2)
- FCGR2A (Fc gamma receptor IIa): cystic fibrosis (OMIM:219700, 3/21)
- SERPINA1 (serpin family A member 1): Cystic fibrosis (ORPHA:586, occasional)
- CTRC (chymotrypsin C): hereditary chronic pancreatitis (OMIM:167800)
- HSD3B7 (hydroxy-delta-5-steroid dehydrogenase, 3 beta- and steroid delta-isomerase 7): congenital bile acid synthesis defect 1 (OMIM:607765, 6/13)
- CCDC47 (coiled-coil domain containing 47): trichohepatoneurodevelopmental syndrome (OMIM:618268, 2/4)
- TNPO3 (transportin 3): Primary biliary cholangitis (ORPHA:186, occasional)
- CEACAM3 (CEA cell adhesion molecule 3): Cystic fibrosis (ORPHA:586, occasional)
- SAR1B (secretion associated Ras related GTPase 1B): chylomicron retention disease (OMIM:246700); Chylomicron retention disease (ORPHA:71, very frequent)
- PEX12 (peroxisomal biogenesis factor 12): peroxisome biogenesis disorder type 3B (OMIM:266510)
- EFL1 (elongation factor like GTPase 1): Shwachman-Diamond syndrome 2 (OMIM:617941, 4/4); Shwachman-Diamond syndrome (ORPHA:811, frequent)
- SLC11A1 (solute carrier family 11 member 1): Cystic fibrosis (ORPHA:586, occasional)
- SRP54 (signal recognition particle 54): neutropenia, severe congenital, 8, autosomal dominant (OMIM:618752, 1/3); Shwachman-Diamond syndrome 1 (OMIM:260400)
- STX1A (syntaxin 1A): Cystic fibrosis (ORPHA:586, occasional)
- SLC9A3 (solute carrier family 9 member A3): Cystic fibrosis (ORPHA:586, occasional)
- CYP7B1 (cytochrome P450 family 7 subfamily B member 1): congenital bile acid synthesis defect 3 (OMIM:613812)
- TNFSF15 (TNF superfamily member 15): Primary biliary cholangitis (ORPHA:186, occasional)
- MMEL1 (membrane metalloendopeptidase like 1): Primary biliary cholangitis (ORPHA:186, occasional)
- GCLC (glutamate-cysteine ligase catalytic subunit): Cystic fibrosis (ORPHA:586, occasional)
- MIF (macrophage migration inhibitory factor): Cystic fibrosis (ORPHA:586, occasional)
- KCNN4 (potassium calcium-activated channel subfamily N member 4): Cystic fibrosis (ORPHA:586, occasional)
- CLMP (CXADR like cell adhesion molecule): congenital short bowel syndrome, autosomal recessive (OMIM:615237)
- PNLIP (pancreatic lipase): pancreatic triacylglycerol lipase deficiency (OMIM:614338, 2/2)
- COX4I2 (cytochrome c oxidase subunit 4I2): Exocrine Pancreatic Insufficiency, Dyserythropoietic Anemia, and Calvarial Hyperostosis (OMIM:612714, 3/5)
- LBR (lamin B receptor): Reynolds Syndrome (OMIM:613471)
- POU2AF1 (POU class 2 homeobox associating factor 1): Primary biliary cholangitis (ORPHA:186, occasional)
- IL12A (interleukin 12A): Primary biliary cholangitis (ORPHA:186, occasional)
- MPI (mannose phosphate isomerase): MPI-congenital disorder of glycosylation (OMIM:602579, 2/2)
- SLC6A14 (solute carrier family 6 member 14): Cystic fibrosis (ORPHA:586, occasional)
- EPCAM (epithelial cell adhesion molecule): Congenital tufting enteropathy (ORPHA:92050, frequent)
- SBDS (SBDS ribosome maturation factor): Shwachman-Diamond syndrome 1 (OMIM:260400); Shwachman-Diamond syndrome (ORPHA:811, frequent)
- SLC10A2 (solute carrier family 10 member 2): bile acid malabsorption, primary, 1 (OMIM:613291, 1/1)
